retina hyperplasia
Mus musculus, Mouse Genome Informatics, Mammalian Phenotype annotations of single-gene genotypes

increase in the number of normal cells in normal arrangement in the retina, typically resulting in increased size

Identifier: MP:0001329
Synonyms: hyperplastic retina; retinal hyperplasia
Parent terms: is a abnormal retina morphology

Genes whose perturbation gives this phenotype (7):
- Apaf1 (apoptotic peptidase activating factor 1): Apaf1<Gt(IRESBetageo)XIX18Pgr>/Apaf1<Gt(IRESBetageo)XIX18Pgr> PMID:9753320
- Dscam (DS cell adhesion molecule): Dscam<3J>/Dscam<3J> PMID:23300735
- Otx1 (orthodenticle homeobox 1): Otx1<tm1Sia>/Otx1<tm1Sia> PMID:9077465
- Rybp (RING1 and YY1 binding protein): Rybp<tm1Nisa>/Rybp<+> PMID:17470285
- Sav1 (salvador family WW domain containing 1): Sav1<tm1Dlim>/Sav1<tm1Dlim> PMID:18369314
- Sox2 (SRY (sex determining region Y)-box 2): Sox2<tm1Lpev>/Sox2<tm3Lpev> PMID:16651659; Sox2<tm1Lpev>/Sox2<tm4Lpev> PMID:16651659
- Tgfb2 (transforming growth factor, beta 2): Tgfb2<tm1Doe>/Tgfb2<tm1Doe> PMID:9217007
